Organism: Rattus norvegicus
Source: Rat Genome Database disease ontology annotations
Evidence codes: ISO sequence orthology

Genes annotated directly (1):
- Wars1 (tryptophanyl-tRNA synthetase 1): ISO from OMIM; ISO from ClinVar PMID:25741868

Disease: neurodevelopmental disorder with microcephaly and speech delay, with or without brain abnormalities
This disease is an autosomal recessive disorder characterized by global developmental delay, hypotonia, delayed or absent walking, impaired intellectual development, and poor or absent speech, apparent from early infancy. Patients have postnatal progressive microcephaly.
Identifier: DOID:9003923
Synonyms: NEDMSBA
Parent terms: is a microcephaly; is a Neurodevelopmental Disorders; is a speech disorder
